Set: Dried fruit intake 1319
Species: Homo sapiens
Database: Enrichr library UK Biobank GWAS v1
Set type: genes mapped to variants associated with a trait
Resource: https://www.ukbiobank.ac.uk/tag/gwas/

Genes (37):
- NPC1 (NPC intracellular cholesterol transporter 1)
- LRRN2 (leucine rich repeat neuronal 2)
- TSHZ3 (teashirt zinc finger homeobox 3)
- ZIC1 (Zic family zinc finger 1)
- MTMR2 (myotubularin related protein 2)
- MUC21 (mucin 21, cell surface associated)
- NUP35 (nucleoporin 35)
- MED13L (mediator complex subunit 13L)
- AKIRIN2 (akirin 2)
- IER3 (immediate early response 3)
- BBS1 (Bardet-Biedl syndrome 1)
- PTPRF (protein tyrosine phosphatase receptor type F)
- TENM2 (teneurin transmembrane protein 2)
- WSCD2 (WSC domain sialate O sulfotransferase 2)
- LY6H (lymphocyte antigen 6 family member H)
- PCDH17 (protocadherin 17)
- SATB1 (SATB homeobox 1)
- FAM9B (family with sequence similarity 9 member B)
- OR10G3 (olfactory receptor family 10 subfamily G member 3)
- CARMIL1 (capping protein regulator and myosin 1 linker 1)
- APOE (apolipoprotein E)
- LONRF2 (LON peptidase N-terminal domain and ring finger 2)
- UBR3 (ubiquitin protein ligase E3 component n-recognin 3)
- MAD1L1 (mitotic arrest deficient 1 like 1)
- MNT (MAX network transcriptional repressor)
- BCL11A (BCL11 transcription factor A)
- DNAJC1 (DnaJ heat shock protein family (Hsp40) member C1)
- HLA-DQA1 (major histocompatibility complex, class II, DQ alpha 1)
- H1-6 (H1.6 linker histone, cluster member)
- NOTCH4 (notch receptor 4)
- AIF1 (allograft inflammatory factor 1)
- MLLT10 (MLLT10 histone lysine methyltransferase DOT1L cofactor)
- MMS22L (MMS22 like, DNA repair protein)
- POU3F2 (POU class 3 homeobox 2)
- ZEB2 (zinc finger E-box binding homeobox 2)
- NEGR1 (neuronal growth regulator 1)
- REEP3 (receptor accessory protein 3)
